Organism: Macaca mulatta
Source: Gene Ontology annotations
Aspect: molecular function
Evidence codes: IBA biological aspect of ancestor; IEA electronic annotation

Genes annotated directly (3):
- PEX5 (peroxisomal biogenesis factor 5): enables, IEA
- PEX5L (peroxisomal biogenesis factor 5 like): enables, IBA; IEA
- PEX7 (peroxisomal biogenesis factor 7): enables, IEA; IBA

GO term: peroxisome signal sequence receptor activity
Binding to a peroxisomal targeting sequence, a short stretch of amino acids found in a protein that acts as a signal to localize the protein to the peroxisome.
Identifier: GO:0000268
Synonyms: PTS receptor
Parent terms: is a signal sequence receptor activity
